enteric nervous system development
Macaca mulatta, Gene Ontology annotations

The process whose specific outcome is the progression of the enteric nervous system over time, from its formation to the mature structure. The enteric nervous system is composed of two ganglionated neural plexuses in the gut wall which form one of the three major divisions of the autonomic nervous system. The enteric nervous system innervates the gastrointestinal tract, the pancreas, and the gallbladder. It contains sensory neurons, interneurons, and motor neurons. Thus the circuitry can autonomously sense the tension and the chemical environment in the gut and regulate blood vessel tone, motility, secretions, and fluid transport. The system is itself governed by the central nervous system and receives both parasympathetic and sympathetic innervation.

Identifier: GO:0048484
Parent terms: is a system development; is a animal gross anatomical part developmental process; part of autonomic nervous system development
Aspect: biological process
Evidence codes: IBA biological aspect of ancestor; IEA electronic annotation

Genes annotated directly (3):
- PHOX2B (paired like homeobox 2B): involved in, IBA; IEA
- SOX10 (SRY-box transcription factor 10): involved in, IBA
- SOX8 (SRY-box transcription factor 8): involved in, IBA; IEA

Genes annotated directly: involved in, IEA (7):
- FN1 (fibronectin 1)
- PHACTR4 (phosphatase and actin regulator 4)
- EDNRA (endothelin receptor type A)
- EDNRB (endothelin receptor type B)
- KIF26A (kinesin family member 26A)
- GFAP (glial fibrillary acidic protein)
- SLC6A4 (solute carrier family 6 member 4)
